# CTC-559E9.8

Organism: Homo sapiens
Source: miEAA, NPInter mature

microRNAs (56):
hsa-miR-190a-5p, hsa-miR-378d, hsa-miR-487b-3p, hsa-miR-497-3p, hsa-miR-93-3p, hsa-miR-374b-3p, hsa-miR-20b-3p, hsa-miR-3184-3p, hsa-miR-485-3p, hsa-miR-338-3p, hsa-miR-106a-3p, hsa-miR-6893-3p, hsa-miR-3167, hsa-miR-371a-3p, hsa-miR-382-5p, hsa-miR-431-5p, hsa-miR-539-3p, hsa-miR-423-5p, hsa-miR-503-3p, hsa-miR-373-3p, hsa-miR-378i, hsa-miR-16-1-3p, hsa-miR-370-3p, hsa-miR-378e, hsa-miR-106b-3p,
hsa-miR-378b, hsa-miR-136-3p, hsa-miR-129-2-3p, hsa-miR-377-3p, hsa-miR-378h, hsa-miR-491-3p, hsa-miR-154-3p, hsa-miR-378a-5p, hsa-miR-487a-3p, hsa-miR-204-3p, hsa-miR-214-5p, hsa-miR-129-5p, hsa-miR-422a, hsa-miR-195-3p, hsa-miR-378c, hsa-miR-339-5p, hsa-miR-378f, hsa-miR-424-5p, hsa-miR-374a-3p, hsa-miR-15b-5p, hsa-miR-190b-5p, hsa-miR-135b-5p, hsa-miR-876-5p, hsa-miR-186-3p, hsa-miR-212-5p,
hsa-miR-346, hsa-miR-369-3p, hsa-miR-302d-3p, hsa-miR-425-5p, hsa-miR-376c-3p, hsa-miR-211-3p
